Organism: Homo sapiens
Source: Enrichr library Rummagene signatures
Set type: gene sets mined from supplementary tables of open-access papers
Resource: https://rummagene.com/

Labelled down (109):
ACP5, AHSG, AKAP12, ANO5, ARHGDIA, ARPC5L, ATP5PD, ATP6V1C1, BGLAP, BMP8A, BMP8B, C1QTNF3, CAPZA1, CD9, CHAD, CHID1, CNOT1, COL22A1, COPA, COPB2, CPZ, CUTA, CYCS, DDX1, DKC1,
DUSP19, ECHS1, ECI1, EEF1E1, ENPP1, ENPP2, ERGIC1, ERH, F10, F2, F9, FARSA, FGFR1, FH, FKBP2, GARS1, GBP1, GBP2, GBP3, GOT2, GSTM2, HBG1, HBG2, HINT2, HSP90B1,
HSP90B2P, HUWE1, HYOU1, IFITM5, IGFBP5, ITGAV, KHDRBS1, KNG1, LMAN2, LOX, MATR3, MEPE, MMP2, MXRA8, MYDGF, MYO1B, MZB1, NACA, NAP1L1, NCAM1, NDUFAF4, NPM3, NPTX2, NUCB2, OGDH,
OMD, PARP1, PARP14, PBXIP1, PDCD4, PDIA3, PDIA4, PDIA6, PHEX, PHOSPHO1, PLCD1, PROC, PROS1, PRXL2A, PSMC3, PSME1, RPL17, RPL4, RPN1, SEC23A, SERPINF1, SIRT3, SNRPA1, SPP2, SRPRB,
STAT1, SUB1, TMEM129, TXNDC5, UAP1, VARS1, VTA1, WARS1, XPNPEP1

Gene set: PMC10140150-41408 2023 840 MOESM5 ESM.xlsx-DOWN IN MGUS CTRLS-APP
Study: PMC10140150
